ZNF592 (zinc finger protein 592)
Homo sapiens, ChEA3, ReMap ChIP-seq library

Content: genes near the strongest ChIP-seq peaks of the factor, merged over experiments

Putative targets (605):
MIR1208, EXOC3-AS1, EXOC3, NKD2, PLEKHG4B, SLC6A19, MT-ND6, MT-TE, MT-CYB, MT-ND5, MT-TL2, MT-TS2, MT-TH, MIR4635, MT-TT, MT-TP, SLC9A3-AS1, MIR4429, MT-ND4, MT-ND4L, MT-TR, MT-ND3, MT-TG, MT-CO3, MT-ATP6,
MT-ATP8, MT-TK, MT-CO2, MT-TD, MT-TS1, MT-CO1, MT-TY, MT-TC, MT-TN, MT-TA, MT-TW, MT-ND2, MT-TM, MT-TQ, MT-TI, MT-ND1, MT-TL1, MT-RNR2, MT-TV, MT-RNR1, MT-TF, MIR6811, CEP72, MLPH, RNA5SP84,
FBXO31, MAP1LC3B, LRRC14B, RAB6A, CYB561, MIR1204, PVT1, RIPOR3, H3-3B, UNK, MIR4738, GRHL2, RNU2-13P, PARD6B, RNA5SP85, MRPL48, BCAS4, SLC6A18, RNU4-25P, RNVU1-32, ACE, DSCAM-AS1, SP2, SP2-AS1, PNPO,
ELF3-AS1, LIG1, TSLIG1, PCIF1, C19orf38, CTNNBL1, NAPEPLD, NXT1, ZNF668, TANGO6, ATP5MF-PTCD1, PSMB4, PSMC5, SEC16B, ATP5MF, FAM32A, ARHGAP1, ZSWIM9, PLPBP, FBXO38, NUDT13, PTCD1, CEP350, SART3, FBXL18,
THSD4, APPL2, TXNIP, ZNF408, DHX40, TYW2, JMJD6, LEMD2, RBBP8NL, AVPI1, SUPT3H, WIPF2, ZNF646, CCDC174, RPS27, METTL23, CAB39L, B9D2, CPEB4, UBE2G1, ARRDC4, FARSA, LRRC41, ODAD3, RBBP4,
TMED1, UQCRH, PRKCSH, OXSR1, BCAS3, MED15, SPTSSB, GLG1, CIAO3, ATP5F1E, KLHL22, WBP1L, PTMA, NDUFA13, SETDB2, MALAT1, SBNO1, MIR8072, TSSK6, ARFGEF2, KLK14, OSBPL2, EED, RRS1-DT, ZMYND8,
RRS1, RAB5A, EFHB, ZNF592, LINC02875, PREX1, PICK1, QTGAL, UFL1, LINC01132, SNX32, TBX2-AS1, UFL1-AS1, C12orf75, ISCU, LY6E, ALDH16A1, PIH1D1, LY6E-DT, TMEM184A, ADHFE1, MIR4492, GPR37L1, CALML5, HSH2D,
RN7SL774P, MIR4456, SLC9A3, FTSJ3, OPLAH, MIR1244-1, STRIP1, C20orf181, WDR93, PEX11A, FARSA-AS1, RNU6-497P, CIB3, MIR6846, ABHD11, ELF3, RAB13, EPPK1, LINC00963, PHF8, PYDC1, CALR, CSRP1, SLC35F6, CENPA,
REN, ZDHHC11, RNU6-450P, ZNF789, MIR6515, CRK, ZNF583, LINC01431, SBNO2, MIR6793, BICDL3P, KRT19, RN7SL60P, LINC01270, TRIM72, MIR1207, MIR6754, MFSD11, MEGF8, SUPT5H, RPS16, SLC17A7, VPS26C, RN7SL265P, MIR636,
CIMIP5, TGFB1, SLCO4A1, SRSF2, STK11, PRELID3B, MMD, THUMPD3, FBLN2, PSMG3-AS1, IRX1, SRGAP3, ZNF582-DT, ZNF582, SMPD5, GZF1, LINC01585, PSMG3, RAD23A, AHRR, RNU6-563P, RNU6-1324P, PHACTR3, HRH3, AP1M1,
MIR21, UPK2, CACNG4, TBX2, YJEFN3, IGDCC3, TUBB1, PGLYRP2, BCL9L, JTB, KRT15, TMEM91, P4HA1, MIR5695, SLCO4A1-AS1, MIR6740, MIR4472-1, BCAS1, SP7, RN7SL812P, CCDC78, HAGHL, GALK1, TBX21, ABHD16B,
SLC19A1, PLIN1, SYCE2, MLN, RPS10P7, RHOBTB3, MYO15B, ST6GALNAC2, RNU6-623P, SLC25A10, PRSS53, CYRIB, MXRA7, SNORA11F, ZBTB46, SMARCD2, MIR4756, SALL4, RGL3, MIR8077, PDP1, EFHC1, PRR15L, LINC00051, GML,
PELATON, RN7SL19P, EXOSC4, MIR589, TPD52L2, FSTL1, RN7SL260P, KMT5A, F2, RN7SL688P, LINC00974, RN7SL606P, PYCARD, KLK13, CT62, MIR6510, MIR6847, MIR199A1, MSLN, ETNK2, RAB8A, PYCARD-AS1, RNU6-132P, CABLES2, ANTKMT,
RNY1P9, NCOA3, SP1, UBA6-DT, UBA6, HSPB1, RASAL3, TMEM145, GPAA1, PIEZO1, MESP2, ADGRA2, VKORC1, CILP2, FLT3LG, RNU7-136P, CCDC127, SLC39A1, CYP4F22, LY6S-AS1, SDHA, PLTP, RNU7-141P, MUS81, RNY4P36,
STX1A, CREB3L4, MIR2052HG, GADD45GIP1, TENT4B, FAM194C, RNA5SP27, RNF139-DT, DGKE, CEBPB-AS1, IER5, RNF139, MIR5194, MRPL12, KISS1, CTU1, CEBPB, LINC02457, CTSZ, TBKBP1, HJV, NOX5, MIR6867, MARVELD1, METRN,
ERLIN2, TG, RNU6-97P, KIF26A, CDK5RAP3, CALML3, SELENBP1, MYD88, SLC16A8, ZNF217, CPSF4, CFL1, CLDN3, LINC02204, SCYL1, RNU4-13P, RNU7-181P, MIR5681A, ACAA1, GFY, MIR6737, MAFK, OPHN1, PTH2, C17orf67,
EAF1, LACTB2-AS1, NADSYN1, RAB7B, METRNL, CALML3-AS1, TRAM1, CXCR5, DHCR7, SFXN2, MIR662, ARL3, ADCY1, RN7SL636P, ATP6V1G1, SPATA9, RNU7-18P, KRT13, RNA5SP479, ERLNC1, LY6D, MESP1, SEC11A, SLC26A9, RNY4P3,
DAND5, MIR4284, PAFAH1B3, RN7SL449P, VXN, BCKDK, LACTB2, RNU7-14P, CRTC2, POLR3GL, XKR9, GNRHR, ANKRD34A, SLC66A3, PRR19, PLEKHG2, ZNF726, BCKDHA, EXOSC5, ANPEP, MIR6755, NRBP2, MIR6786, CYC1, ZNF394,
UNC13D, AAAS, RNU6-1024P, RNU6-446P, PHLDA3, CARM1, TIMM50, FBXL16, RPL13A, TRIM59, TMEM120B, MIR4530, TRIP13, YIPF6, RNU7-134P, BRD9, KRT9, WIZ, ALX3, MIR6845, MYO1C, MIR1470, ZSCAN5A, LINC01271, NSUN4,
TMEM119, LY6H, ACTN4, RNU6-1255P, BAG3, ZNF335, INPP5F, ITGAM, MIR1205, SNORD32A, ZKSCAN5, LINC01476, KIF7, ZFP36, LIX1L, SNORD33, ZBTB46-AS1, TPPP, EFEMP2, WDR4, SNORD34, LYNX1-SLURP2, NDUFV3, SNORD35A, TFRC,
TUBD1, TAC4, LYNX1, RPS6KB1, RNY4P25, CDT1, TBX4, SP6, LINC00173, SNORD1A, RPS21, RN7SL563P, RNPEP, ARNT2, SNORD1B, SIGLEC9, EDN3, ANO1, STX4, KAT8, ST6GALNAC1, METTL6, MIR378D2, FHL5, FUS,
GOLT1A, RAPGEFL1, PAQR8, MSLNL, KRT80, IP6K3, LINC02251, RN7SL678P, GCDH, LINC01273, RN7SKP226, LY6L, NEURL2, SNORD1C, KRT36, MAF1, ARL16, OVOL1-AS1, DENND4B, LINC02584, HGS, RNU6-1175P, LINC01429, PUF60, SNHG16,
CTSA, RPS11, PDCD6, CLMN, SNORA70H, CTSW, MIR16-2, RN7SL674P, KRTAP5-7, MIR15B, ELAVL3, SETD5, SNORD35B, WBP2, LINC01101, FICD, CSH2, KLF1, WDR97, THUMPD3-AS1, PI4K2A, SPATA25, CHTF18, SHARPIN, MIR4722,
RPUSD1, SLURP2, LINC00686, OVOL1, RNU6-1051P, MIR203A, LLGL2, DNAJC5, LINC01397, PARP10, GATA5, APRT, GREB1, KLK12, SPATC1, LINC01019, MIR150, RNU4-85P, CTSE, RNU6-179P, MTG2, TNFRSF13B, ZFYVE27, AHCYL1, DSCR9,
ACTB, ATP9A, RUNX2, LINC02912, LRRC1
